# gld-1

Organism: Caenorhabditis elegans
Source: WormEnrichr library PPI Hubs BioGRID 2018
Set type: interaction partners of the named gene

Genes (15):
imb-2 mpk-1 srlf-1 cut-2 C18E9.9 ucr-1 msrp-4 vit-6 idpc-7 CC8.1 K02E2.7 eef-1G clec-62 col-19 Y75B12A.2
